PAX2 (paired box 2)
Homo sapiens, ChEA3 tissue library, innate immunity

Content: genes co-expressed with the factor in samples of this tissue

Co-expressed genes (300):
PSD2, SLC17A6, POU4F1, SYT13, LMTK3, EBF3, NSG2, PRR36, NREP, GNG2, TUBB4A, KCNQ2, TUB, STMN2, PKIA, MYT1L, SIX2, DNER, ELAVL4, BRSK2, TMEM35A, NDRG4, CD24, KIF26B, LHFPL4,
NOVA1, CDK5R1, ATP1A3, PCP4L1, NRXN2, SCD5, RGMB, RBFOX1, CHL1, SNAP91, KIF5C, POU3F2, APLP1, NYAP1, NMNAT2, EBF2, REEP1, CRMP1, DPYSL3, DCX, CLIP3, NCAN, KIAA1549, ADCYAP1, MCF2L,
RP11-546B8.6, RAB3C, ZIC1, GPM6A, SEZ6L, NHLH2, BSN, FNBP1L, NUDT11, TUBB2B, SBK1, MAP6, SYT4, EN1, SCN3B, RBFOX2, TCAF1, SERTAD4, CACNA2D1, WNK2, MAPT, DLG2, ST8SIA2, KIAA0408, NAPB,
FEZ1, NXPH4, NRG3, MAST1, RUNX1T1, RAB3A, NOL4, CPLX2, NAP1L3, CTNND2, PIP4K2B, INA, DPYSL4, SRCIN1, ROBO2, NPAS3, IRX2, SOX11, FRRS1L, POU3F3, ASXL3, OLFM1, PLPPR1, DIRAS3, PTPRD,
ABI2, PAK5, NRXN1, SHC3, PAK3, DZIP1, B3GALNT1, GPM6B, ADGRB3, CTNNA2, DCLK2, RP11-382A20.3, MAP2, ELAVL2, ENO2, SEPTIN3, DPYSL5, JPH4, TTC3, GNAO1, STMN3, NEUROD6, TFAP2B, ADCY1, AGAP1,
SEMA6A, GDAP1L1, DISP3, STMN4, PPFIA2, SOBP, RGS8, KIF3C, ATCAY, CASK, GRIA2, MARK1, CALB2, SV2A, UNC13A, B4GAT1, SCHIP1, CPE, MARCHF4, PGAP4, STX1B, POU3F4, TMEM178B, FGF11, ADCY5,
SLAIN1, CASTOR3P, USP22, RAB6B, PLPPR5, CDK5R2, RCOR2, AUTS2, GRIK5, HTATSF1, ARFGEF3, MTURN, BNIP3, HSDL1, KIF21A, GOLGA2P10, PDZD4, GRIN2B, ANK2, GRIA4, STOX2, DLG3, LDB2, KIF5A, LMX1B,
MAGI1, PJA1, EPHA7, EFNB3, ATP1A2, CADPS, ZBBX, CHD5, MAPK10, TRIM67, MAP9, WASF3, ZNF536, NTM, SLC4A4, TRAM1L1, NFIB, FHOD3, SOX4, VANGL2, ARHGAP21, IGDCC4, KIF3A, DPP10, XKR7,
C11orf87, ARHGAP35, KLHDC8A, MORN4, ST6GAL2, CCDC184, SNAP25, ZIC2, MLLT11, PURG, CNTN4, SULT4A1, NEO1, SORBS1, MEX3A, TMEM132C, RP3-403A15.5, GRIA1, ACTL6B, CNTN1, PEG3, PHYHIPL, IL17RD, RIIAD1, MN1,
PPP2R2B, WNK3, PNMA2, DIRAS1, DDAH1, TMOD2, L1CAM, GALNT8, LRRTM2, NEGR1, KIAA1549L, IGSF3, PFN2, SLITRK1, ADCYAP1R1, GAD1, KLC1, SLC35F1, GOLGA2P7, SALL2, SHROOM2, DCLK1, MAGED4B, FAM171A1, PODXL2,
CBLN1, CXADR, ARK2C, ERC2, APBA2, NFIA, TRIM9, GPRASP1, RFX4, SYT11, KIF1A, ADGRL3, ATAD1, GPC2, FHL1, SCN2A, TUSC3, SRGAP3, NR2F2, RCN2, ROBO1, BCL9, CNR1, SOX1, RALGPS1,
NSG1, SOX9, GNAZ, ZNF711, NLGN4X, TMTC4, FSTL5, ADGRB2, SLC6A1, SPTBN2, DZIP3, CACNG4, PEG10, CACNA1H, RP11-618P17.4, PNMA8A, GRIA3, MAPK4, CACHD1, ZNF532, DACH1, GPRASP2, TCEAL2, PTPRN2, NOVA2
